Organism: Homo sapiens
Source: Rat Genome Database disease ontology annotations
Evidence codes: IAGP association of genotype and phenotype

Genes annotated directly (1):
- LARS2 (leucyl-tRNA synthetase 2, mitochondrial): IAGP from OMIM; IAGP from ClinVar PMID:23541342; IAGP from ClinVar PMID:24033266; 4 more

Disease: Perrault Syndrome 4
Identifier: DOID:9004726
Synonyms: PRLTS4
Parent terms: is a Perrault syndrome
